Calcium release (Ca rele)
Therapeutic Target Database, clinical trial target



Drugs by highest clinical status
Phase 2: NPC-15199 (modulator)
